Organism: Homo sapiens
Source: Enrichr library Rummagene transcription factors
Set type: gene sets mined from supplementary tables of open-access papers
Resource: https://rummagene.com/

Genes (36):
ACVR1B, ADCK2, APOOL, BCKDHA, BGN, BMP7, CCHCR1, CLEC5A, CPA3, DBN1, DMD, DNAJC4, FAHD2A, FAHD2B, FAM13A, FARP2, FGFR2, FOXO1, GAS7, JRK, LTBP3, NQO2, NTRK2, OVGP1, PAN2,
PCSK5, R3HCC1, RAI14, SIPA1L1, SLC67A1, SPATA7, SPTBN1, SSPN, TAF1C, TRPC1, VAMP2

Gene set: PMC3858414-NIHMS492171-supplement-1.pdf-40-ZFP112 ZNF112
Study: PMC3858414
